# ETV1 (ETS variant transcription factor 1)

Organism: Homo sapiens
Source: ChEA3 tissue library, pancreas
Content: genes co-expressed with the factor in samples of this tissue

Co-expressed genes (300):
ST8SIA3, GABRB3, ENAM, CSRNP3, GCH1, RAB3GAP2, PAK3, RAB3B, AKAP11, MTMR7, LINGO2, TMOD2, PARM1, KIAA0319, PGR, MYO3A, UNC79, UNC13A, NMNAT2, PDE3B, A1CF, SCN3B, GAD2, NAV1, NLGN1,
MAP2, RAB3C, FNDC3A, ATP9A, NBEA, PEG10, RTN1, INA, CLOCK, STXBP1, KLHL42, SSR1, CTA-246H3.8, ARFGEF3, NRCAM, GLRA3, NCAM1, ELAPOR1, PREPL, TMEM178B, SYN1, PAX6, GRIA3, HS6ST3, PAPSS2,
WDFY3, CYP4V2, SLC7A2, LONRF2, PAPPA2, SCG2, VWA5A, ENPP2, CHM, PCDHA5, CREB3L2, SEPTIN3, PRLR, NRXN1, PCDHA8, SERTM1, PEG3, ST18, RGS7, CHST9, NFASC, TMEM236, FRRS1L, COG6, KIF5A,
KL, GALNT13, SLC25A53, LIG4, CERS6, SNAP91, APC, RAPGEF4, GPRASP3, NOL4, PLCXD3, CACNA1D, CACNA2D2, CDH10, FAR2P2, AFF4, ZSWIM5, TRIM2, ELL2, EPB41L3, RAB9B, GNAI1, GPR119, PBX3, HTR1F,
MLIP, UBR3, PDK3, ESRRG, FGF12, KIF5C, CEP126, ISL1, IGSF10, SKIC3, CPNE4, HCFC2, DMXL2, SIK2, GNAO1, MANEA, TMED8, KCNJ6, FAP, BACE1, SGPP2, PDE4DIP, GRIA2, SLC4A10, MBOAT4,
EDIL3, SMARCA2, VPS37A, ZDHHC21, PCLO, ARMCX4, STXBP5, IDS, KLHL41, NR3C2, CPNE3, MUC13, FAM135A, CD46, CHRNB2, CERKL, PLPPR4, HEPACAM2, JAKMIP2, DIRAS2, GPR75, EPM2AIP1, HOOK1, C5orf24, NSF,
DNAJC6, TNKS, SLC38A4, MIGA1, ZFP3, TP53BP1, SCG3, KCNB2, XPR1, SYT11, SEC24D, SLC30A8, AMBN, AP3B2, MAPK10, MAN1A1, AKAIN1, SLC6A4, FMN2, TNR, SHISA7, YIPF6, UFL1, FITM2, PNMA8A,
AC006355.3, SYNJ1, APH1B, MEGF9, PPP3CB, CFAP61, SLC4A8, MARK1, RCAN3, FOXP2, TMEM200A, KIF3A, CACNB2, C14orf132, IGIP, RNF150, DACH1, ENPP1, WDR7, SESN1, PCDHGA2, GRIK2, PJA2, TAPT1, AMMECR1LP1,
ANKH, ATP10D, SYT4, AP1G1, ZDHHC2, MAP1B, LMBRD2, SERINC3, DCAF10, MEIS2, KCNC1, RNF180, SV2A, VSTM2A, GNG4, MFSD6, PKD2, RALGPS1, FRY, MICU3, KIDINS220, KLHDC10, SLC16A12, TTC39A, VLDLR,
SEC31A, ASTN1, CDK5R2, ZBTB41, TOM1L1, MAP6, SOX5, XKR7, OCRL, RP11-313C15.2, SLC17A5, ATP6V1B2, CNNM1, RGS9, BLTP1, LRP11, HMGCLL1, CTA-246H3.11, ARNT2, GPR158, SNX13, PAFAH1B1, CNTN5, SCN3A, SIM1,
SGCB, GDAP1, RP11-553K23.2, WI2-1896O14.1, B3GALT2, USO1, STAM2, TMEM263, CPE, PAM, USP34, SEMA5A, HSD17B12, LCORL, VPS13C, RTL5, PDE8B, ALDH1A1, INPP5F, TOX, SEMA6D, CTC-325H20.7, DCTN4, ADCY1, FOXO1,
BSN, SNAP25, RP11-407N17.3, KIF21A, PNMA2, MAGI2, MAP3K15, ERO1B, FAM47E-STBD1, TRIQK, GRK3, ZNF280B, ARHGEF9, SH3GL2, ZFYVE9, SDK1, HADHAP1, BMP5, AC090960.1, RP11-95P9.1, KCND3, STXBP5L, RP1-305G21.1, PTPN3, MON2
